microRNA set: regulation of cell cycle G1/S phase transition (GO:1902806)
Species: Homo sapiens
Database: miEAA, GO Annotations indirect mature

microRNAs (546):
hsa-let-7a-3p, hsa-let-7a-5p, hsa-let-7b-3p, hsa-let-7b-5p, hsa-let-7c-5p, hsa-let-7d-5p, hsa-let-7e-5p, hsa-let-7f-1-3p, hsa-let-7f-2-3p, hsa-let-7f-5p, hsa-let-7g-5p, hsa-let-7i-5p, hsa-miR-1-3p, hsa-miR-101-3p, hsa-miR-103a-3p, hsa-miR-106a-5p, hsa-miR-106b-5p, hsa-miR-107, hsa-miR-10b-5p, hsa-miR-1185-1-3p, hsa-miR-1185-2-3p, hsa-miR-1185-5p, hsa-miR-1197, hsa-miR-1207-5p, hsa-miR-1229-3p,
hsa-miR-122b-5p, hsa-miR-1233-5p, hsa-miR-1237-5p, hsa-miR-124-3p, hsa-miR-1248, hsa-miR-125a-5p, hsa-miR-1260a, hsa-miR-1260b, hsa-miR-1265, hsa-miR-1267, hsa-miR-1273h-5p, hsa-miR-1277-5p, hsa-miR-128-3p, hsa-miR-1288-3p, hsa-miR-1288-5p, hsa-miR-1290, hsa-miR-1293, hsa-miR-1302, hsa-miR-1303, hsa-miR-1304-5p, hsa-miR-132-3p, hsa-miR-133a-3p, hsa-miR-1343-5p, hsa-miR-142-3p, hsa-miR-144-3p,
hsa-miR-145-5p, hsa-miR-146a-5p, hsa-miR-146b-5p, hsa-miR-1470, hsa-miR-147a, hsa-miR-148a-3p, hsa-miR-148a-5p, hsa-miR-148b-3p, hsa-miR-149-3p, hsa-miR-152-3p, hsa-miR-153-3p, hsa-miR-1537-5p, hsa-miR-155-3p, hsa-miR-155-5p, hsa-miR-15a-5p, hsa-miR-15b-5p, hsa-miR-16-5p, hsa-miR-17-5p, hsa-miR-181a-5p, hsa-miR-182-3p, hsa-miR-182-5p, hsa-miR-1825, hsa-miR-1827, hsa-miR-186-3p, hsa-miR-187-5p,
hsa-miR-188-3p, hsa-miR-18a-3p, hsa-miR-1908-5p, hsa-miR-1909-3p, hsa-miR-1909-5p, hsa-miR-190a-3p, hsa-miR-190a-5p, hsa-miR-1910-3p, hsa-miR-1911-3p, hsa-miR-192-5p, hsa-miR-194-5p, hsa-miR-195-5p, hsa-miR-196a-5p, hsa-miR-196b-5p, hsa-miR-197-3p, hsa-miR-1972, hsa-miR-198, hsa-miR-200b-3p, hsa-miR-200c-3p, hsa-miR-202-3p, hsa-miR-203a-3p, hsa-miR-203a-5p, hsa-miR-2052, hsa-miR-208a-3p, hsa-miR-208b-3p,
hsa-miR-20a-5p, hsa-miR-20b-5p, hsa-miR-21-5p, hsa-miR-2115-5p, hsa-miR-212-3p, hsa-miR-216a-3p, hsa-miR-218-5p, hsa-miR-219b-5p, hsa-miR-22-3p, hsa-miR-221-3p, hsa-miR-221-5p, hsa-miR-222-3p, hsa-miR-223-3p, hsa-miR-223-5p, hsa-miR-2277-3p, hsa-miR-2278, hsa-miR-2355-5p, hsa-miR-24-3p, hsa-miR-25-3p, hsa-miR-27a-3p, hsa-miR-27b-3p, hsa-miR-28-5p, hsa-miR-296-3p, hsa-miR-298, hsa-miR-299-5p,
hsa-miR-302a-3p, hsa-miR-302c-3p, hsa-miR-302f, hsa-miR-30a-3p, hsa-miR-30b-3p, hsa-miR-30d-3p, hsa-miR-30e-3p, hsa-miR-3122, hsa-miR-3139, hsa-miR-3140-3p, hsa-miR-3147, hsa-miR-3148, hsa-miR-3150a-3p, hsa-miR-3150b-3p, hsa-miR-3156-3p, hsa-miR-3160-3p, hsa-miR-3163, hsa-miR-3167, hsa-miR-3169, hsa-miR-3170, hsa-miR-3175, hsa-miR-3178, hsa-miR-3180, hsa-miR-3180-3p, hsa-miR-3192-5p,
hsa-miR-3196, hsa-miR-32-5p, hsa-miR-3202, hsa-miR-323a-3p, hsa-miR-323a-5p, hsa-miR-328-5p, hsa-miR-329-5p, hsa-miR-335-3p, hsa-miR-335-5p, hsa-miR-33a-3p, hsa-miR-33b-3p, hsa-miR-340-5p, hsa-miR-345-5p, hsa-miR-34a-5p, hsa-miR-34c-5p, hsa-miR-3529-3p, hsa-miR-3605-5p, hsa-miR-3616-3p, hsa-miR-3617-5p, hsa-miR-363-3p, hsa-miR-3652, hsa-miR-3658, hsa-miR-3659, hsa-miR-365a-3p, hsa-miR-365b-3p,
hsa-miR-3662, hsa-miR-3663-3p, hsa-miR-3665, hsa-miR-3667-3p, hsa-miR-3667-5p, hsa-miR-3668, hsa-miR-367-3p, hsa-miR-367-5p, hsa-miR-3672, hsa-miR-3679-5p, hsa-miR-3681-3p, hsa-miR-3689a-3p, hsa-miR-3689b-3p, hsa-miR-3689c, hsa-miR-3689d, hsa-miR-370-3p, hsa-miR-3714, hsa-miR-371b-5p, hsa-miR-372-3p, hsa-miR-373-5p, hsa-miR-378a-3p, hsa-miR-379-3p, hsa-miR-380-3p, hsa-miR-383-3p, hsa-miR-384,
hsa-miR-3910, hsa-miR-3912-5p, hsa-miR-3913-5p, hsa-miR-3927-3p, hsa-miR-3929, hsa-miR-3937, hsa-miR-411-3p, hsa-miR-422a, hsa-miR-423-3p, hsa-miR-423-5p, hsa-miR-4252, hsa-miR-4254, hsa-miR-4255, hsa-miR-4257, hsa-miR-4260, hsa-miR-4265, hsa-miR-4267, hsa-miR-4268, hsa-miR-4276, hsa-miR-4281, hsa-miR-4282, hsa-miR-4284, hsa-miR-4287, hsa-miR-4289, hsa-miR-429,
hsa-miR-4290, hsa-miR-4291, hsa-miR-4295, hsa-miR-4296, hsa-miR-4298, hsa-miR-4307, hsa-miR-4310, hsa-miR-4322, hsa-miR-4328, hsa-miR-4329, hsa-miR-4418, hsa-miR-4425, hsa-miR-4430, hsa-miR-4434, hsa-miR-4436a, hsa-miR-4436b-3p, hsa-miR-4455, hsa-miR-4458, hsa-miR-4463, hsa-miR-4464, hsa-miR-4469, hsa-miR-4478, hsa-miR-448, hsa-miR-4483, hsa-miR-4486,
hsa-miR-4487, hsa-miR-4488, hsa-miR-4495, hsa-miR-449a, hsa-miR-449b-3p, hsa-miR-449b-5p, hsa-miR-4500, hsa-miR-4504, hsa-miR-4505, hsa-miR-4508, hsa-miR-450a-2-3p, hsa-miR-4516, hsa-miR-452-3p, hsa-miR-452-5p, hsa-miR-4527, hsa-miR-4531, hsa-miR-4533, hsa-miR-4537, hsa-miR-455-3p, hsa-miR-455-5p, hsa-miR-4632-5p, hsa-miR-4633-3p, hsa-miR-4639-5p, hsa-miR-4643, hsa-miR-4645-5p,
hsa-miR-4648, hsa-miR-4650-3p, hsa-miR-4652-3p, hsa-miR-4654, hsa-miR-4658, hsa-miR-4659a-3p, hsa-miR-4659b-3p, hsa-miR-4667-3p, hsa-miR-4667-5p, hsa-miR-4668-5p, hsa-miR-4672, hsa-miR-4673, hsa-miR-4676-3p, hsa-miR-4681, hsa-miR-4682, hsa-miR-4685-3p, hsa-miR-4689, hsa-miR-4690-3p, hsa-miR-4697-5p, hsa-miR-4698, hsa-miR-4700-3p, hsa-miR-4700-5p, hsa-miR-4701-5p, hsa-miR-4717-3p, hsa-miR-4718,
hsa-miR-4719, hsa-miR-4721, hsa-miR-4724-5p, hsa-miR-4728-5p, hsa-miR-4729, hsa-miR-4731-5p, hsa-miR-4732-5p, hsa-miR-4742-5p, hsa-miR-4743-3p, hsa-miR-4747-3p, hsa-miR-4747-5p, hsa-miR-4748, hsa-miR-4763-3p, hsa-miR-4769-5p, hsa-miR-4773, hsa-miR-4778-3p, hsa-miR-4784, hsa-miR-4789-5p, hsa-miR-485-5p, hsa-miR-486-3p, hsa-miR-488-5p, hsa-miR-493-5p, hsa-miR-4999-5p, hsa-miR-499a-5p, hsa-miR-5000-3p,
hsa-miR-5004-3p, hsa-miR-5008-5p, hsa-miR-5011-5p, hsa-miR-503-5p, hsa-miR-505-5p, hsa-miR-506-3p, hsa-miR-506-5p, hsa-miR-5088-3p, hsa-miR-509-3-5p, hsa-miR-509-5p, hsa-miR-510-3p, hsa-miR-512-5p, hsa-miR-513a-5p, hsa-miR-515-3p, hsa-miR-5191, hsa-miR-5193, hsa-miR-5196-5p, hsa-miR-519a-3p, hsa-miR-519b-3p, hsa-miR-519c-3p, hsa-miR-519d-3p, hsa-miR-519d-5p, hsa-miR-519e-3p, hsa-miR-520a-3p, hsa-miR-520b-3p,
hsa-miR-520f-3p, hsa-miR-520h, hsa-miR-542-3p, hsa-miR-543, hsa-miR-544b, hsa-miR-548ac, hsa-miR-548ae-3p, hsa-miR-548ag, hsa-miR-548ah-3p, hsa-miR-548ai, hsa-miR-548aj-3p, hsa-miR-548am-3p, hsa-miR-548aq-3p, hsa-miR-548ba, hsa-miR-548bb-3p, hsa-miR-548d-3p, hsa-miR-548e-3p, hsa-miR-548h-3p, hsa-miR-548j-3p, hsa-miR-548m, hsa-miR-548u, hsa-miR-548v, hsa-miR-548x-3p, hsa-miR-548z, hsa-miR-5571-5p,
hsa-miR-5572, hsa-miR-558, hsa-miR-5581-3p, hsa-miR-5584-5p, hsa-miR-561-3p, hsa-miR-567, hsa-miR-5681a, hsa-miR-5685, hsa-miR-5694, hsa-miR-5696, hsa-miR-570-3p, hsa-miR-570-5p, hsa-miR-5701, hsa-miR-5703, hsa-miR-572, hsa-miR-574-5p, hsa-miR-576-5p, hsa-miR-578, hsa-miR-5787, hsa-miR-579-3p, hsa-miR-581, hsa-miR-582-5p, hsa-miR-583, hsa-miR-588, hsa-miR-589-3p,
hsa-miR-590-3p, hsa-miR-6072, hsa-miR-6074, hsa-miR-6083, hsa-miR-6089, hsa-miR-6124, hsa-miR-615-5p, hsa-miR-616-5p, hsa-miR-619-3p, hsa-miR-637, hsa-miR-639, hsa-miR-641, hsa-miR-642a-3p, hsa-miR-642a-5p, hsa-miR-642b-3p, hsa-miR-645, hsa-miR-647, hsa-miR-6500-5p, hsa-miR-6501-3p, hsa-miR-6503-5p, hsa-miR-6508-3p, hsa-miR-651-3p, hsa-miR-6511a-5p, hsa-miR-6515-3p, hsa-miR-654-3p,
hsa-miR-656-3p, hsa-miR-657, hsa-miR-663a, hsa-miR-664b-3p, hsa-miR-665, hsa-miR-6721-5p, hsa-miR-6722-3p, hsa-miR-6732-5p, hsa-miR-6734-3p, hsa-miR-6735-5p, hsa-miR-6737-5p, hsa-miR-6740-5p, hsa-miR-6749-5p, hsa-miR-6752-3p, hsa-miR-6752-5p, hsa-miR-6753-3p, hsa-miR-6753-5p, hsa-miR-6759-5p, hsa-miR-6761-5p, hsa-miR-6763-5p, hsa-miR-6765-3p, hsa-miR-6765-5p, hsa-miR-6768-5p, hsa-miR-6772-3p, hsa-miR-6778-5p,
hsa-miR-6779-5p, hsa-miR-6780a-5p, hsa-miR-6785-5p, hsa-miR-6787-5p, hsa-miR-6790-5p, hsa-miR-6793-3p, hsa-miR-6795-5p, hsa-miR-6796-5p, hsa-miR-6798-5p, hsa-miR-6799-5p, hsa-miR-6801-5p, hsa-miR-6802-5p, hsa-miR-6803-3p, hsa-miR-6804-3p, hsa-miR-6805-5p, hsa-miR-6806-5p, hsa-miR-6808-5p, hsa-miR-6812-5p, hsa-miR-6815-5p, hsa-miR-6816-5p, hsa-miR-6818-5p, hsa-miR-6819-5p, hsa-miR-6823-5p, hsa-miR-6825-5p, hsa-miR-6827-5p,
hsa-miR-6828-3p, hsa-miR-6831-5p, hsa-miR-6832-5p, hsa-miR-6841-5p, hsa-miR-6842-3p, hsa-miR-6842-5p, hsa-miR-6847-5p, hsa-miR-6851-5p, hsa-miR-6854-5p, hsa-miR-6855-5p, hsa-miR-6858-5p, hsa-miR-6864-3p, hsa-miR-6865-5p, hsa-miR-6866-5p, hsa-miR-6873-5p, hsa-miR-6874-5p, hsa-miR-6879-5p, hsa-miR-6880-5p, hsa-miR-6882-3p, hsa-miR-6883-5p, hsa-miR-6884-5p, hsa-miR-6885-5p, hsa-miR-6886-3p, hsa-miR-6887-3p, hsa-miR-6887-5p,
hsa-miR-6891-3p, hsa-miR-6893-3p, hsa-miR-6893-5p, hsa-miR-7-5p, hsa-miR-708-5p, hsa-miR-7106-3p, hsa-miR-7107-3p, hsa-miR-7109-5p, hsa-miR-7110-5p, hsa-miR-7112-5p, hsa-miR-7113-3p, hsa-miR-7151-3p, hsa-miR-7151-5p, hsa-miR-7157-5p, hsa-miR-7161-5p, hsa-miR-7162-3p, hsa-miR-767-3p, hsa-miR-770-5p, hsa-miR-7704, hsa-miR-7843-5p, hsa-miR-7852-3p, hsa-miR-7974, hsa-miR-7977, hsa-miR-8060, hsa-miR-8078,
hsa-miR-8089, hsa-miR-8485, hsa-miR-873-3p, hsa-miR-876-5p, hsa-miR-877-3p, hsa-miR-877-5p, hsa-miR-892c-3p, hsa-miR-892c-5p, hsa-miR-9-5p, hsa-miR-92a-1-5p, hsa-miR-92a-3p, hsa-miR-92b-3p, hsa-miR-93-5p, hsa-miR-938, hsa-miR-939-5p, hsa-miR-940, hsa-miR-942-5p, hsa-miR-95-3p, hsa-miR-96-5p, hsa-miR-98-3p, hsa-miR-98-5p
